Organism: Homo sapiens
Source: miEAA, miRPathDB GO Molecular function mature

microRNAs (2):
hsa-miR-34a-5p, hsa-miR-143-3p

microRNA set: uridine kinase activity
